Gene set: Allergic bronchopulmonary aspergillosis
Species: Homo sapiens
Database: Enrichr library Rare Diseases AutoRIF Gene Lists
Set type: genes associated with a disease
Resource: https://amp.pharm.mssm.edu/geneshot/

Genes (196):
AAAS, ABO, ACR, ADA, ADRB2, AGA, AHR, AIP, ALOX15, AMPH, ANG, APOE, ARAF, ARC, AREG, ARG1, ATM, AVIL, AXL, BAD, BCR, BID, BST2, C2, C3,
C5, CARD9, CAST, CCL11, CCL17, CCL2, CCL20, CCL22, CCL3, CCL4, CCL5, CCL7, CCR1, CCR2, CCR3, CCR4, CCR5, CCR6, CCR8, CD19, CD28, CD34, CD4, CD63, CD80,
CD86, CD9, CEACAM5, CFP, CFTR, CIC, CPE, CPM, CR1, CR2, CRP, CXCL1, CXCL2, CXCL9, CXCR1, CXCR2, CXCR3, CXCR4, CYBB, CYP3A4, DGKH, DNASE1, DPT, DR1, DROSHA,
EBP, EEA1, EGF, ENPP3, EPCAM, EPO, EPX, F10, F12, F2, F3, F8, F9, FAU, FEV, FGG, FOS, FOXP3, GAN, GAS6, GOPC, HDAC6, HLA-A, HLA-DQB1, HLA-DRB1,
HP, HRC, ICAM1, IL10, IL13, IL13RA1, IL15, IL17A, IL17C, IL2, IL2RA, IL3, IL3RA, IL4, IL4R, IL5, IL6, IRF3, ITCH, KIT, KY, LCK, LIPA, LOX, LTA,
MAK, MAL, MALL, MARS1, MBL2, MERTK, MGA, MIP, MITF, MOS, MSC, MUC5AC, MYD88, NAPB, NCF2, NEB, NLRP3, NOS2, NOTO, NTM, NUCLEOLIN, OAT, PAH, PAPPA, PDCD1,
PLA2G2C, PLA2G2D, PLA2G4C, PLA2G5, PLB1, POLE, POMC, PPBP, PRG2, REL, RELB, REN, RHO, RPL3, SARS1, SFTPA1, SFTPA2, SMAD4, SMS, SRI, STAT3, STAT6, STS, SYK, TG,
TGFB1, TICAM1, TLE5, TLR2, TLR3, TLR4, TLR9, TNF, TNFRSF4, TNFSF4, TNN, TRAF6, TREM1, TSLP, TXN, TYR, TYRO3, TYROBP, UBC, UCP2, VDR
